PMC2781822__F2
Homo sapiens, Harmonizome dataset PFOCR Pathway Figure Associations 2024

Resolution of immune activation defines nonpathogenic SIV infection (Pathway Figure Optical Character Recognition, )

Study: PMC2781822
Link: https://pfocr.wikipathways.org/figures/PMC2781822__F2.html
Set type: pathway
Association: protein-pathway associations extracted from figures in published literature
Measurement: association by literature curation

Genes (7):
MTOR, TRAF6, IRAK1, TLR7, IRF3, MYD88, PDC
